GO term: RAGE receptor binding
Species: Homo sapiens
Database: Gene Ontology annotations
Description: Binding to a RAGE receptor, the receptor for advanced glycation end-products.
Identifier: GO:0050786
Synonyms: advanced glycation end-product receptor binding
Parent terms: is a signaling receptor binding
Aspect: molecular function
Evidence codes: IBA biological aspect of ancestor; IDA direct assay; IEA electronic annotation; IGI genetic interaction; IPI physical interaction; ISS sequence or structural similarity; NAS non-traceable author statement; TAS traceable author statement

Genes annotated directly (11):
- HMGB2 (high mobility group box 2): enables, IGI with UniProtKB:Q28173 PMID:19811285
- S100A13 (S100 calcium binding protein A13): enables, IPI with AGER PMID:15033494; IBA
- FPR1 (formyl peptide receptor 1): enables, IEA
- S100A4 (S100 calcium binding protein A4): enables, IPI with AGER PMID:15033494; IBA
- APP (amyloid beta precursor protein): enables, IPI with AGER PMID:22406537
- S100A9 (S100 calcium binding protein A9): enables, TAS PMID:22489132
- S100B (S100 calcium binding protein B): enables, IPI with AGER PMID:15033494; IBA; IEA
- S100A12 (S100 calcium binding protein A12): enables, IPI with AGER PMID:15033494; TAS PMID:18443896; IDA PMID:19386136; IBA
- HMGB1 (high mobility group box 1): enables, ISS
- S100A7 (S100 calcium binding protein A7): enables, IPI with UniProtKB:Q62151 PMID:18606705
- S100A8 (S100 calcium binding protein A8): enables, TAS PMID:22489132

Complexes and other annotated entities (4):
- Amyloid-beta protein 40/42 oligomeric complex: enables, IPI with AGER PMID:29518356
- Calprotectin heterodimer: enables, NAS PMID:25597447
- Calprotectin heterotetramer: enables, NAS PMID:25597447
- S100A9 complex: enables, NAS PMID:23123827
